RNR1 (Saccharomyces cerevisiae): relations recorded in curated interaction databases

RNR1 interacts with CCR4 (BioGRID) [PMID 29158339]; CCT4 (IntAct) [PMID 16429126]; CCT6 (IntAct) [PMID 16429126]; FAS1 (IntAct) [PMID 16429126]; GCN1 (IntAct) [PMID 16429126]; GSH1 (IntAct) [PMID 16429126]; IDH2 (IntAct) [PMID 16429126]; LSM1 (BioGRID) [PMID 23222640]; MDN1 (IntAct) [PMID 16429126]; OLA1 (IntAct) [PMID 16429126]; RNR2 (IntAct/BioGRID) [PMID 10716984, 16537480, 16554755, 20516199, 21336276]; RNR3 (IntAct/BioGRID) [PMID 11805837, 16554755]; RNR4 (IntAct/BioGRID) [PMID 10716984, 16537480, 16554755, 21336276]; RPL18A (IntAct) [PMID 16429126]; RPL3 (IntAct) [PMID 16429126]; RPL30 (IntAct) [PMID 16429126]; RPN1 (IntAct/BioGRID) [PMID 16429126, 18757749]; RPS3 (IntAct) [PMID 16429126]; SML1 (IntAct/BioGRID) [PMID 9774971, 10593972, 11074005, 11904430, 16317005, 17277086 and 1 more]; SSA1 (IntAct) [PMID 19536198]; SSA2 (IntAct) [PMID 19536198]; TOM1 (IntAct) [PMID 16429126].
RNR1 is in a complex with RNR2 (IntAct) [PMID 14681455, 16537479, 16537480]; RNR3 (IntAct) [PMID 14681455, 16537479, 16537480]; RNR4 (IntAct) [PMID 14681455, 16537479, 16537480].